negative regulation of vascular associated smooth muscle cell proliferation (GO:1904706)
Mus musculus, miEAA, GO Annotations indirect mature

microRNAs (103):
mmu-miR-30e-5p, mmu-miR-3089-5p, mmu-miR-9-5p, mmu-miR-133a-3p, mmu-miR-466k, mmu-miR-327, mmu-miR-466f-5p, mmu-miR-466d-5p, mmu-miR-466i-3p, mmu-miR-291b-3p, mmu-miR-124-3p, mmu-miR-146a-5p, mmu-miR-30c-5p, mmu-miR-324-3p, mmu-miR-29b-3p, mmu-miR-18a-5p, mmu-miR-152-3p, mmu-miR-125b-5p, mmu-miR-15a-5p, mmu-miR-340-5p, mmu-miR-20a-5p, mmu-miR-106b-5p, mmu-miR-148a-3p, mmu-miR-26b-5p, mmu-miR-696,
mmu-miR-466l-5p, mmu-miR-329-3p, mmu-miR-181a-5p, mmu-miR-155-5p, mmu-miR-297a-5p, mmu-miR-344d-3p, mmu-miR-19a-3p, mmu-miR-222-3p, mmu-miR-203-3p, mmu-miR-214-3p, mmu-miR-302d-3p, mmu-let-7e-5p, mmu-miR-7b-5p, mmu-miR-206-3p, mmu-miR-410-3p, mmu-miR-362-5p, mmu-miR-93-5p, mmu-miR-713, mmu-miR-466j, mmu-miR-23a-5p, mmu-miR-3082-5p, mmu-miR-301b-3p, mmu-miR-3473a, mmu-miR-494-3p, mmu-miR-499-5p,
mmu-miR-466i-5p, mmu-miR-290a-5p, mmu-miR-221-3p, mmu-miR-1a-3p, mmu-miR-181b-5p, mmu-miR-24-3p, mmu-miR-21a-5p, mmu-miR-301a-3p, mmu-miR-17-5p, mmu-miR-344e-3p, mmu-miR-26a-5p, mmu-miR-374b-5p, mmu-miR-466h-5p, mmu-miR-20b-5p, mmu-miR-217-5p, mmu-miR-466q, mmu-miR-369-3p, mmu-miR-294-3p, mmu-miR-291a-3p, mmu-miR-27b-3p, mmu-miR-362-3p, mmu-miR-19b-3p, mmu-miR-486a-5p, mmu-miR-223-3p, mmu-miR-3065-5p,
mmu-miR-5101, mmu-miR-3473c, mmu-miR-216a-5p, mmu-miR-669m-5p, mmu-miR-144-3p, mmu-miR-568, mmu-miR-668-3p, mmu-miR-1192, mmu-miR-1195, mmu-miR-759, mmu-miR-30a-5p, mmu-miR-10b-5p, mmu-miR-503-5p, mmu-miR-466l-3p, mmu-miR-31-5p, mmu-miR-292a-5p, mmu-miR-27a-3p, mmu-miR-495-3p, mmu-miR-205-5p, mmu-miR-295-3p, mmu-miR-106a-5p, mmu-miR-365-3p, mmu-miR-687, mmu-miR-149-5p, mmu-miR-758-3p,
mmu-miR-335-3p, mmu-miR-466m-5p, mmu-miR-706
